Organism: Homo sapiens
Source: miEAA, miRWalk Pathways mature

microRNAs (165):
hsa-let-7a-5p hsa-let-7b-5p hsa-let-7c hsa-let-7c-5p hsa-let-7d-5p hsa-let-7e-5p hsa-let-7f-5p hsa-let-7g-5p hsa-miR-1-3p hsa-miR-100-5p hsa-miR-101-3p hsa-miR-103a-3p hsa-miR-106a-5p hsa-miR-106b-5p hsa-miR-10a-5p hsa-miR-10b-5p hsa-miR-122-5p hsa-miR-124-3p hsa-miR-125a-5p hsa-miR-125b-5p hsa-miR-128-3p hsa-miR-129-5p hsa-miR-1296-5p hsa-miR-1301-3p hsa-miR-130a-3p
hsa-miR-130b-3p hsa-miR-130b-5p hsa-miR-132-3p hsa-miR-133a-3p hsa-miR-135a-5p hsa-miR-138-5p hsa-miR-140-3p hsa-miR-140-5p hsa-miR-141-3p hsa-miR-142-3p hsa-miR-145-5p hsa-miR-146a-5p hsa-miR-146b-5p hsa-miR-147a hsa-miR-148a-3p hsa-miR-148b-3p hsa-miR-149-5p hsa-miR-150-5p hsa-miR-151a-5p hsa-miR-155-5p hsa-miR-15a-5p hsa-miR-15b-5p hsa-miR-16-5p hsa-miR-17-5p hsa-miR-181b-5p
hsa-miR-181c-5p hsa-miR-181d-5p hsa-miR-182-5p hsa-miR-185-5p hsa-miR-186-5p hsa-miR-18a-5p hsa-miR-192-5p hsa-miR-193b-3p hsa-miR-194-5p hsa-miR-197-3p hsa-miR-199a-3p hsa-miR-199a-5p hsa-miR-19a-3p hsa-miR-19b-3p hsa-miR-200a-3p hsa-miR-200b-3p hsa-miR-200c-3p hsa-miR-203a-3p hsa-miR-204-5p hsa-miR-205-5p hsa-miR-20a-5p hsa-miR-21-5p hsa-miR-210-3p hsa-miR-215-5p hsa-miR-216a-5p
hsa-miR-217-5p hsa-miR-218-5p hsa-miR-22-3p hsa-miR-221-3p hsa-miR-222-3p hsa-miR-224-5p hsa-miR-23b-3p hsa-miR-24-3p hsa-miR-25-3p hsa-miR-26a-5p hsa-miR-26b-5p hsa-miR-27a-3p hsa-miR-27b-3p hsa-miR-28-5p hsa-miR-29a-3p hsa-miR-29b-3p hsa-miR-301a-3p hsa-miR-302a-3p hsa-miR-302b-3p hsa-miR-302c-3p hsa-miR-302d-3p hsa-miR-30a-3p hsa-miR-30a-5p hsa-miR-30b-5p hsa-miR-30c-5p
hsa-miR-30d-5p hsa-mir-31 hsa-miR-31-3p hsa-miR-31-5p hsa-miR-320a-3p hsa-miR-320b hsa-miR-320c hsa-miR-324-3p hsa-miR-324-5p hsa-miR-335-5p hsa-miR-340-3p hsa-miR-340-5p hsa-miR-342-3p hsa-miR-34a-5p hsa-miR-34b-3p hsa-miR-34b-5p hsa-miR-34c-5p hsa-miR-372-3p hsa-miR-374a-5p hsa-miR-374b-5p hsa-miR-375-3p hsa-miR-376a-3p hsa-miR-376a-5p hsa-miR-376b-3p hsa-miR-376c-3p
hsa-miR-378a-3p hsa-miR-409-3p hsa-miR-412-3p hsa-miR-421 hsa-miR-423-3p hsa-miR-423-5p hsa-miR-424-5p hsa-miR-425-5p hsa-miR-429 hsa-miR-449c-5p hsa-miR-451a hsa-miR-454-3p hsa-miR-455-3p hsa-miR-483-3p hsa-miR-483-5p hsa-miR-484 hsa-miR-505-5p hsa-miR-520h hsa-miR-584-5p hsa-miR-590-3p hsa-miR-590-5p hsa-miR-615-3p hsa-miR-625-5p hsa-miR-633 hsa-miR-652-3p
hsa-miR-7-5p hsa-miR-744-5p hsa-miR-766-3p hsa-miR-769-5p hsa-miR-877-3p hsa-miR-877-5p hsa-miR-9-5p hsa-miR-92a-3p hsa-miR-92b-3p hsa-miR-93-3p hsa-miR-93-5p hsa-miR-935 hsa-miR-941 hsa-miR-98-5p hsa-miR-99b-5p

microRNA set: hsa04350 TGF beta signaling pathway
